PSIP1 (PC4 and SRSF1 interacting protein 1)
Homo sapiens, ChIP-Atlas target genes

Method: ChIP-seq peaks within 1 kb of the transcription start site, averaged over public experiments; at most 1,000 genes are listed

Genes ranked by mean peak score (1000):
MTRNR2L2 MTRNR2L8 SMC4 BAZ2B NSMAF SGK3 DOCK8 MBNL1 EMB DENND1B JMJD1C FUT4 WBP4 ELF1 IRF2BP2 SENP6 MYB PHF10 VWA8 ASF1A HINT1 SLC35A3 KCMF1 THSD7A GNAQ
ARSG STX18 ZBTB20 ZBTB33 WDR27 C6orf120 PHLPP1 FAM227B DTWD1 PARP8 RAB18 PSPC1 PBX3 PTBP3 SMNDC1 SMIM3 DPY19L4 ITGA4 TPD52 SATB1 KMT2A TOP3B MARCHF7 MED23 ZMYND11
PRDM2 RGPD2 RGPD1 C1orf53 ST8SIA6 RNF19A RAD54L2 FOXN3 PPP1R9B PTEN KLLN ZNF639 GTF2H2C_2 GTF2H2 FOXP1 CPSF6 PRH1-TAS2R14 NCOA7 TCF12 COMMD2 SRSF12 CRH SLF1 NOTCH2NLC KIAA0825
GTF2H2C SNX16 ANK2 CIBAR1 RNF125 FLT3 SPCS3 CRLS1 ARID2 LSM14A WEE1 TRDMT1 IGF2BP2 TMEM41A HIPK3 CDK13 SFT2D3 CAPN7 USP47 UBE2J1 MAP3K20 SETD2 PURB PPP3CC NUTM2E
TSLIG3B PAG1 INO80D FRYL TFDP2 CPEB2 ATP2A2 NDUFV2 ZBED5 ZNF326 TMEM68 TGS1 SLC71A1 RASAL2 MTFR1 ECHDC1 REEP3 HMGB1 SRD5A3 ZNF609 FIP1L1 SYK NIPBL EXOSC6 B3GLCT
EPS8 CD302 NDUFAF6 FBXO4 OTUD7B LEO1 DYNC2I1 FAM120AOS FAM120A ARHGEF6 VRK2 KCNN2 GALNT7 CDKL1 SRRM3 KCTD3 CDK6 TMEM71 THAP1 PHF20L1 GDAP1 TMED7-TICAM2 TMED7 RIC1 GRAMD2B
MRPL21 IGHMBP2 CDKN1B ANKRD18B ITPRID2 NUDT4 LOC107984974 FBXL5 IQSEC3 POFUT3 DCAF10 TSEN15 NUDT4B LRRC63 DMAP1 PPP2R5A ZFP36L2 MANSC4 KLHL42 IRAK3 ERI1 TOMM20L MACROH2A1 KAT6A FANK1
TTC4 NAE1 TSPAN10 NPLOC4 NEK9 HECTD1 FBXW4 CCDC92B SMIM8 WDR18 CCDC146 YAF2 PLAC8 VDAC3 UGCG GTF3C3 LYST HES3 ERO1A STK3 PLPP5 PDXDC1 NSFL1C MRPS30 AGAP3
NIPSNAP2 NBPF1 BFSP1 PAM ZYG11B ZKSCAN4 RPS6 NSD3 XTBD1 ANKRD10 CATSPERE SNX18 NIPAL2 ABHD15 RUSF1 UBE2L3 DHRS7 ABCB10 UBXN4 SLC39A8 EGLN1 LIMD1 AFF1 COP1 BCAP29
ZFP91 SLTM PLEKHM3 PHC3 TRA2B RFX8 PBK MTREX MMP14 ESYT2 DSCC1 DHX29 ANO6 PEX3 NOL8 CENPP ADAT2 PGK1 FRY ZNF638 PSMD14 NOCT FNDC3B CCNB2 ZC3H7B
RANGAP1 PABIR1 APBB1IP UCK2 DYNLT2 SAV1 ERMARD DERA TOP2B FH COMMD7 ADNP RAD23B PSD3 PCYT1A LMO2 ZNF217 FOCAD FAM3C EPS15 CBX3 LOC389831 FAM162A MIX23 SLC24A1
INTS14 AGK ZFYVE9 MTDH DONSON CEBPD LRRC37A3 UPF1 SRSF2 PARP15 MFSD11 DPH5 CDC16 SCAF11 ITGB3 GALNT1 DRC8 ARPP19 THOC3 PIP4P2 NRIP1 YTHDF3 TCF4 NOTCH2NLA HECTD2
ANP32E WDFY1 GABPB1 ERAP1 C3orf80 BAZ1B UBXN2B SPEN SAR1B COXFA4L3 BPNT2 TRMU SERP1 EIF2A DDX17 CREBZF CCDC88A MATCAP2 MISO1 TNPO1 SPDYE14 SPDYE10 HTR7 CNIH1 UQCRFS1
KIFBP DCP1A SNX14 PDCD7 LATS1 AMMECR1L ZNF532 RUNX2 RAB14 LRRC8D GSN RTRAF CILK1 ADAM10 GRSF1 DNM1L ATP10D WDFY2 RAD54B EFCAB13 TM7SF3 MEF2C LRRC58 EXOC6 CTBP2
CDKN2C CHCT1 BCAR3 PDE7A HACE1 DUS1L TMEM38B SCAF8 PDCD2 ANKRD36 SNAP25 PHLDA3 MLLT10 FAM241A RTN1 PROS1 NFE2L2 CPSF1 RUNX1 RNASEH2B RAB2A PGAP2 FBXW2 UHMK1 PKIG
NAA30 FAM171A2 CHGB ASPH ZNF84 ZNF280D TMEM131 TEFM PET117 NUDT19 KAT14 ITSN2 GMCL1 DZIP1L BZW1 BAZ1A ZNF143 SEC31A RPN1 RANBP2 ERN1 EID2B C8orf88 ZNF507 TRIM24
INTS12 GSTCD FAM8A1 EIF4A2 CDCA4 BORCS5 ZNF266 USP3 NT5DC1 FAM193A EPC1 CITED2 ZRANB3 TCAF2 SEC24B RWDD1 R3HDM1 MAPK1IP1L FNTA ANKRD46 XKR7 TRIM4 SEPHS1 SELENOT RBBP6
PLAAT5 PERP MIOS GRAMD1C EIF2D TET2 STAU2 MKS1 ANXA2 AHCTF1 ZNF583 TRIM37 TNPO2 THBD PSMA1 PDE3B PCNP MTHFD2L H3-3A DNAJC25-GNG10 DNAJC25 DCAF5 XPC RNF216 PKIB
PAK1 MNAT1 LSM3 KIF21A ZNF800 UBN1 TBCA RAB32 PAXBP1 GLYR1 GCFC2 RUMY1 F3 USP45 TENT5A TCTA RHOA PELO ITGA1 FAM185A AFG2B RNLS MLYCD GOLPH3 GATM
C9orf85 ARF6 ABHD17B ABCC5 ZFAND1 CERKL CACYBP ADO WDFY3 TRAF6 RAG1 PLAA IFT74 DPYSL2 CDC42SE2 TIGD2 REV3L HNRNPLL ZBED11 BLOC1S4 ZBTB10 RCC1L NSMCE4A LONP2 FBXW8
EXOSC9 AKAP7 ACTR6 ABCC11 TMOD3 SLC20A1 MTIF3 CRPPA CCNY ANKRD36C AGPS ACSF3 ZDHHC21 SCYL2 PSMD3 PSIP1 NAA16 MTRF1 LYSMD2 GPR135 EIF2AK2 DSE DOCK10 DEPDC4 CDK19
BLOC1S3 AMD1 ACADS UTP15 TTC9C SLC25A36 PSTPIP2 MOB4 KLHL20 HNRNPUL2 DESI2 CYP4F11 ANKRA2 SLAIN2 PIP5K1B PCGF5 NCOR1 GGACT FBXO11 DDX1 SMAD5 SLC22A5 SAXO2 NR3C1 MACIR
EFL1 RABGAP1L PJA2 NSD1 ILKAP DMXL1 CEP55 B3GNT5 AGBL3 WTAP VPS4A TP53BP2 TBC1D19 SOD2 NMD3 MERTK MAPK14 IDNK GRAMD1B DMTN C17orf75 TM2D3 SLC25A24 RIPK2 RAD21
PHOSPHO2 MYL12B MPV17L INTS8 FBXW7 DICER1 CFAP210 ANKAR TMEM50B TLR2 PELI1 MAN2C1 MAML1 COQ2 CHEK1 CDK5RAP1 ACSL3 YTHDC2 USP37 TTC21B STXBP5 MLH3 KLHDC1 KCTD9 HEATR3
CNOT9 CDCA2 ATXN7 ACTR8 TTPA PSMG2 EEF1AKMT2 CEP76 C5orf24 SSB SCARB2 RANBP9 POLN PKD2L2 PARL NRROS NAF1 MDFIC HAUS3 FAM47E ZZEF1 ZNF543 STX11 LINC02210-CRHR1 GCLM
FRS2 FAM78A FAM174A ELMOD2 CYB5D2 CAND1 BAG2 AGPAT5 TUBGCP3 SYNPO2 SPECC1 RWDD3 RSAD1 PMPCB PLEKHF2 MAP2 KCNH1 FDX1 EPB41L5 DYNC1I1 DIS3L BANK1 ATG14 ARHGAP45 XPR1
TARS3 TAF4B KDELR1 EPM2A CAMK2D BCL11A BAHCC1 ATP1B3 STX17 SSBP2 SPOCK1 PRKAR2A NCAPG IGF2R FHIP2A DDHD2 BBS5 TRAM1 SRGAP1 RCSD1 KLHL2 H3C13 DNAJC10 CEP85L CDKN2A
BCAT1 B3GALNT2 AKAP11 AK3 WRNIP1 TMEM70 TEAD3 SLC35D2 SLC35D1 SASH1 PPP1R36 PCGF6 MAP4K5 MAK16 IKZF1 EXOC2 CTCF CRYBG3 ATL1 AP3M2 ZNF596 TAPT1 PPP2R2D PM20D2 PLEKHG1
LEPROTL1 HERC4 GKAP1 DEPTOR CTNNB1 CAB39 SEC13 REL PPA2 METTL5 LOC102724951 LOC102724843 LOC102724219 GPHRB ETS2 CCDC63 ARPC1A ZNF770 STIM2 PTPRK PTDSS1 MYEF2 MTERF3 MPPE1 KIAA1586
GEMIN7 CTXN2 COA6 CEP43 ARID1B ZHX1-C8orf76 ZHX1 USP18 UBLCP1 TWSG1 TRAK2 TMEM117 STRADB PARG CLDN1 CENPE CANX USP15 UBA52 THAP4 SS18 PRXL2C MIDEAS LRRC8C LRCH1
KPNA3 IMPACT HLCS FEM1C HYCC1 DOCK7 CAPN2 BAG3 ATG4B SKIC3 SATB2 NOD1 MOB3B FBXO10 CDKN2B ARSK WDR12 SNX19 RALGAPA1 PSMD6 PRRG4 PHACTR2 NR2C1 MICAL3 LSM6
DYRK1A CARF ZNF621 ZFYVE16 WNK1 URGCP-MRPS24 URGCP TMEM17 THBS4 PXK PRAG1 PKP4 MTX3 LMNB1 FER EML5 CCDC148 ZC3H14 ZC2HC1C RNF146 PRPF39 MYO18A MSL2 GPHRA DTNA
CLOCK BTBD3 ARSB ALDH5A1 ADPRH ACYP1 PTPN9 PHTF1 HNRNPUL1 HNF4G FABP5 ENDOD1 ZNF654 VEZT TBC1D12 HAAO GOSR2 FGD6 CGGBP1 BEND3 BCAT2 ZNF708 VHL UTS2B UNC5C
UIMC1 STK17A RPS29 PAIP1 OSGIN2 NUF2 MYCBP2 MCCC2 LRR1 ITM2B HMBOX1 HACD3 DOP1A CHPT1 CHD9 CCDC50 TBP SMCHD1 SEC61B SACS PURA NKAPL MYO15B LETM2 HERC6
FILIP1L FAM221A DNAJC15 CBFB ALG2 AGMAT TBCEL-TECTA TBCEL SLC4A7 SESN1 RCN2 POLR3G MBLAC2 KLHL9 GNAL DNPH1 CPOX ARID1A ZFP64 ZC3HAV1L UNC79 UBA3 SSR3 SOCS6 PABPC1
NDUFA6 ITGB1 HP1BP3 EXD2 BTBD7 ZNF181 ZFP69 YBX1 TLK1 TGFBR2 QDPR OSBPL8 MYO5A MEIS1 FNBP1 DTWD2 DIAPH3 ZNF558 ZNF493 XKR6 TTC23 TLK2 SOX4 RTF1 RAB28
POMP PHF3 MTRF1L MTHFS MED30 LYN LRRC28 HERC3 GINM1 DYNC2I2 DRAM2 CEPT1 CEP350 CELF1 ANKRD12 ACVR1 ZNF658 TRIP12 SMC6 SCYL3 PPP1R12A POLQ PIAS4 NT5C3A SLC71A2
LYPLA1 LANCL1 IL18R1 GET1 GEN1 FBXO5 FBXO36 ENTPD4 EID1 DTD2 DRG2 CPS1 CARNMT1 CAPS2 USP38 TTC14 SPC25 SCCPDH RREB1 PCNX1 PCM1 KLF14 JAK2 CHMP7 ARFGEF3
ACYP2 SLC43A1 RDH14 RAB11FIP2 MVB12B MIA2 GDI2 DOCK2 DEPDC1 ATP5F1A ZNF726 ZNF554 TTL TOP1 TIMM50 TATDN3 SEC62 RPL36AL RBM43 RABIF PROSER1 P4HA1 NSL1 NHLRC3 MGAT2
LRRFIP2 KLHDC8B EPB41L3 CDC14B AKIRIN2 VPS36 TTLL4 SMIM10L1 SH3GLB1 RC3H1 NCOA5 KLHDC2 IDE HSF2 FRG1 FCHSD2 SLX9 EMC2 DIS3L2 COQ9 COG6 CIAPIN1 CCDC170 APLP2 VPS13B
